# PD091225

Organism: Homo sapiens
Source: Probes & Drugs

Targets (4):
- OPRD1 (opioid receptor delta 1): cellular pActivity 5.3
- OPRM1 (opioid receptor mu 1): cellular pActivity 7.16
- OPRL1 (opioid related nociceptin receptor 1): cellular pActivity 8.85
- OPRK1 (opioid receptor kappa 1): cellular pActivity 7.17
